# ZNF577 (zinc finger protein 577)

Organism: Homo sapiens
Source: ChEA3 tissue library, lymphatic
Content: genes co-expressed with the factor in samples of this tissue

Co-expressed genes (300):
ZNF682, SLC25A36, RCOR3, ANAPC4, SENP6, PCMTD1, BANK1, CEPT1, JAZF1, GORAB, TLR10, BMI1, IFT57, OR52N4, ZNF248, SKIL, TRAK1, ZNF763, C1QTNF3, DRAM2, ZNF432, UBA5, MORC3, CCNG2, ZNF441,
ZNF559, RP11-437B10.1, ZNF487, FBXO11, KLF8, ZNF418, HNRNPDL, GPCPD1, RP4-635E18.9, AGL, GPHA2, PARP15, ZMYND11, ZNF300, FAM13B, AMIGO2, ZDHHC21, ABCA11P, PTBP2, SCAF11, MTX3, C19orf18, POF1B, ZC3H11A, PCMTD2,
FNTA, RNF146, THOC1, ARGLU1, RBBP6, INO80C, FCRL2, ZNF117, ZNF826P, ZKSCAN8P1, ZBED5, SECISBP2L, ANKRD10, C2CD5, SLC38A11, ERMARD, ZNF37BP, TMEM229A, ZDHHC17, CIMAP3, MS4A14, OR13A1, PCNP, ZNF700, ZNF181,
TTC21A, RP11-57G22.1, RP9P, ZNF860, KATNBL1, IGKV2OR2-7, IGKV2OR2-7D, ZNF224, NCOA3, ATG14, ZNF25, BMP3, ZNF827, GRK3, RUBCNL, OSER1, NSUN7, RBM6, NR2C1, PPP4R1L, ZMAT1, BTK, SUMO2P19, BNIP3P11, NCF1B,
HORMAD1, ZNF880, ANKRD13A, CTSO, GABBR1, ROR1, RALGPS2, TMEM167B, MTRF1, SH3BGRL, TLR7, ZNF595, BNIP3P24, STX7, TRIM22, PRPF39, THUMPD2, TIA1, BLK, NAALAD2, SH3YL1, FAM76B, SRSF6, THAP12, CLK4,
CLEC17A, CPEB1, ATL1, SMIM14, ZSCAN26, OR52N3P, PLEKHF2, EXOC1, KRR1, ZMYM6, SNX5, MEF2A, NGLY1, BRINP2, ZNF480, AC000041.8, OXR1, NPM1P25, OR11H7, ESCO1, RFXAP, CD79A, MS4A1, RBM39, GSAP,
ZNF91, ZNF615, ZNF160, LDAF1, DENND5B, ZNF33A, OTUD1, TRIM33, LMBRD1, ZNF107, ZNF621, AMN1, ZNF528, FCHSD2, MARCHF7, TRIM60P18, ATOSA, PPFIBP2, RP11-517P14.7, VN1R85P, RPL39P18, ZNF439, ZNF266, MINDY3, UBE2FP3,
CEP95, ZNF737, STXBP3, VCPKMT, PHF11, OMA1, LGALSL, BLNK, CTC-260E6.9, P2RX1, NHLRC3, TBC1D9, RASSF3, IKBKB, CTD-3018O17.5, HLA-DOB, CEP162, ZNF253, ZNF585B, MFN1, PCF11, CCSER1, THUMPD1, PRKCE, TLR6,
ALOX5, PICALM, ZNF610, PPM1K, SETBP1, SYPL1, ANKRD12, BTN2A1, DUSP22, USPL1, ZNF251, YTHDC1, CERS3, CHMP2B, ZNF83, AMY2B, PIP4P1, ZSCAN18, NOL8, RP11-168A11.4, MANBA, LYN, CD46, RBM26, SEPTIN7,
IGKV2OR2-10, ZNF84, ST6GAL1, MBNL3, OGA, SPG11, PGBD2, ATP2B1, MARCHF1, OSGEP, ZNF721, CDKL3, MSTN, ZNF532, RPL31P3, ZNF559-ZNF177, ZNF486, MICU3, ALG13, RGL2, KLHL14, PJVK, ZNF354A, LOC100421166, CTC-412M14.5,
FAM9C, CD24, DDX59, CD1D, NPY1R, PARM1, FNBP4, DCUN1D4, ZNF350, ZNF548, ZNF660, ATG4C, SLITRK2, IQCN, MSX2, SP140, GPBP1, GPRASP1, ZSCAN12, UPK3A, PLA2G2F, KCNMB3, DCAF12L1, DIPK2A, FCRL1,
PABPC1P7, PMS1, ZNF204P, EFHC1, FCRL3, PLEKHA2, LRRC34, PPP4R3A, OMG, SRSF11, SF3B1, ZNF502, TMT1A, ARHGAP24, AK4P4, DDX5, ABI1, RBM22, PRCD, COL4A3, UNC13C, ABCA6, FRS2, RHOQ, QRSL1
